Melanoma-associated antigen 10 (MAGEA10)
Therapeutic Target Database, clinical trial target

Gene: MAGEA10
Synonyms: Cancer/testis antigen 1.10; CT1.10; MAGE-10 antigen
Function: Not known, though may play a role in embryonal development and tumor transformation or aspects of tumor progression.

Drugs by highest clinical status
Phase 1: ADP-A2M10
